ccl22
Homo sapiens, Harmonizome dataset GeneRIF Biological Term Annotations

chemokine (C-C motif) ligand 22. This antimicrobial gene is one of several Cys-Cys (CC) cytokine genes clustered on the q arm of chromosome 16. Cytokines are a family of secreted proteins involved in immunoregulatory and inflammatory processes. The CC cytokines are proteins characterized by two adjacent cysteines. The cytokine encoded by this gene displays chemotactic activity for monocytes, dendritic cells, natural killer cells and for chronically activated T lymphocytes. It also displays a mild activity for primary activated T lymphocytes and has no chemoattractant activity for neutrophils, eosinophils and resting T lymphocytes. The product of this gene binds to chemokine receptor CCR4. This chemokine may play a role in the trafficking of activated T lymphocytes to inflammatory sites and other aspects of activated T lymphocyte physiology. [provided by RefSeq, Sep 2014] (NCBI Entrez Gene Database, 6367)

Set type: biological term
Association: gene-biological term associations from literature-supported statements describing functions of genes
Measurement: association by literature curation

Genes (23):
CCR4, CCL7, TSLP, PRKCD, NOD1, CCL22, CXCL10, CCL19, CREB1, IL13, CCL20, CXCL9, IL9, TRAF6, CCL27, CCL17, CD274, IL5, PDCD1, CCL13, CCL2, PDCD1LG2, CXCL11
